Disease: nuclear type mitochondrial complex I deficiency 26
Species: Drosophila melanogaster
Database: Alliance of Genome Resources disease annotations
Description: A nuclear type mitochondrial complex I deficiency that has material basis in homozygous or compound heterozygous mutation in the NDUFA9 gene on chromosome 12p13.32.
Identifier: DOID:0112086
Synonyms: MC1DN26
Parent terms: is a autosomal recessive disease; is a nuclear type mitochondrial complex I deficiency
Evidence codes: IEA electronic annotation

Associated genes (1):
- ND-39 (NADH dehydrogenase (ubiquinone) 39 kDa subunit): implicated via orthology, IEA based on NDUFA9 (Hsa)
